ZNF648 (zinc finger protein 648)
Homo sapiens, ChEA3 tissue library, innate immunity

Content: genes co-expressed with the factor in samples of this tissue

Co-expressed genes (300):
TSPY14P, CHRNB3, MTND1P22, OR51A3P, RP11-1217F2.21, RP11-698E18.1, SLC22A7, OR56A7P, OR10K1, HMGCS2, RP11-459D22.1, AP000403.3, RBMY2QP, OR51A9P, FTLP13, RP11-480G7.3, OR5H1, RBMY2YP, AC138472.4, RBMY2KP, RBMY1HP, CTD-2526L21.3, SLC9B1P2, USP9YP25, RFPL4AP7,
AL591704.9, RP11-304C16.2, MOB1AP1, RP5-1193P9.2, KRTAP12-1, SLC25A1P4, AC005033.6, PROP1, RP11-315O8.1, PHKBP2, PHKG1P2, RBBP8NL, CTAGE13P, POU5F1P7, RP11-614F17.1, SHISA6, RP11-344A7.1, IL6RP1, RP11-468N14.4, AMMECR1LP1, MTND2P30, SEPTIN10P1, OR4F15, MRPL45P1, TRIAP1P1,
RPSAP35, RP11-304C16.3, OR2T7, MED15P6, OR14I1, IGKV3-25, XXYAC-YR12DB5.1, CRISP1, CT47A11, PNPLA4P1, IGHVIII-47-1, AC136612.1, AC133551.1, NDUFA12P1, FAM90A28P, RBMY2OP, RP11-356O22.4, TP53TG3F, RP11-654F3.1, MARK2P5, RP11-652G5.1, RP11-513O17.1, OFD1P9Y, RP11-359P18.6, CTD-2230M5.1,
COX7A2P2, KMT5AP1, GIMD1, RP11-374I15.1, KRTAP29-1, RP11-321E2.12, CHRM1, CYCTP, RP11-1072N2.4, OR52E3P, LRRC34P1, RP1-81D8.5, RP11-485B17.9, AC092642.1, OR4N2, RP11-536C10.14, RP11-401F2.2, RP11-355K23B.1, RP11-12L8.2, FEZF1, OR1AA1P, RP11-53M11.5, RP11-626K17.5, HNRNPA1P69, FTH1P6,
ADH1A, C2orf69P2, NF1P10, RP11-465I4.3, CTC-559E9.9, RP11-163O19.3, RP11-361A23.2, KRTAP12-3, MTND2P4, RP11-567B20.2, RP11-1217F2.9, IGHV1OR21-1, FEM1AP3, TPSG1, RP11-483E23.3, MTCO3P24, TSPY8, SPMIP7, DDX43P2, RP11-69I13.1, RP11-815J4.5, IL20RA, RP11-87O11.1, GC, U66059.29,
AC000374.1, RP11-165D20.1, MTCO2P19, RP11-1O7.1, AP000563.2, LDHBP3, CFHR5, ZNF619P1, AC002542.2, CTC-499B15.1, RP11-640I15.2, RP11-738O11.13, RP11-68D16.1, AC092580.1, RP11-459D20.1, PSMC1P13, HIGD1AP8, OPN1MW3, OR5J2, AC005008.3, RP4-808O4.2, GPATCH11P1, RP11-52B19.8, CGB2, OR4T1P,
FABP5P13, CTB-118P15.3, RP11-252O18.3, ZYG11AP1, OR4C11, SLC35G3, OR4K12P, OR2U1P, MBD3L5, SLC25A1P2, OR5G4P, LRRC37A14P, DUXAP11, YTHDF1P1, CTB-60B18.15, CDIPTOSP, RP11-339A11.1, RP3-323B6.1, CA7, AGGF1P9, OR1E3, TRIML1, OR7E83P, FAM90A15, MAPKAPK5P1,
XKRYP6, YPEL5P3, OR7E104P, AP000567.27, RBMX2P5, SNAI1P1, GS1-164F24.1, OR13C7, ANKRD30A, HMGB1P47, OTOR, RP11-571I18.2, RP11-1180F24.1, CTD-2119L1.1, AF277315.19, MAP1LC3P, TERF1P1, RPL23AP39, SAGE2P, RP13-379L11.3, RP11-180I4.1, MTND2P31, INTS6P1, AC079355.1, RP11-403N16.5,
RP11-32D4.1, GARS1P1, CTD-2526A2.6, RP4-785J1.1, RP11-146F11.2, MTND3P1, VHLL, OR7E10P, OR2A15P, LIPK, LA16C-2F2.5, RP11-44I10.5, OR4A2P, RP11-118H4.3, RPL21P50, SLC29A4P2, RPL36AP35, OR2A25, UBQLN3, RP11-1217F2.17, RP11-350E12.6, OR10J6P, AC006335.6, USP9YP27, RP11-715F10.6,
OR5M4P, RP11-521F1.1, MTND5P29, IFNL4, CTD-2014N11.3, UBTFL10, RPL5P25, BPIFB5P, MTATP6P25, OR4D2, UBE2V1P4, GMFBP1, TAS2R41, CTD-2014N11.1, OR7E24, AC078974.2, TARS2P1, TPRX1P1, CTBP2P1, SLC6A10P, TFAMP1, RP11-452D12.1, USP17L11, OR56B4, CCK,
ATP6V0A4, BCLAF1P2, AC013262.1, BP-2171C21.2, RP11-723C11.2, RP4-799G3.1, RP11-182N22.7, RP11-402P6.2, OR2A5, MTND5P21, OFD1P6Y, FAM197Y9, TTR, CROCCP1, OR10AD1, PIEZO1P2, VN1R25P, OR9I2P, LUZP4P1, CEACAMP11, RP5-1114G22.1, IGKV2OR2-7, IGKV2OR2-7D, RP11-439M15.1, KRT82,
DAZ4, CTA-246H3.8, AC015977.5, R3HDM2P1, LRRC53, AC073987.2, DHFRP2, RP11-291C6.1, PARP1P2, RP11-466J24.1, TCEA1P1, AMYP1, RP11-379I19.2, TSPY20P, OR4K7P, NMNAT1P1, OR4F14P, CT45A8, XKRYP3, ZNF101P2, USP17L5, SRPK2P1, PIP5K1P1, TDGP1, RP11-342F21.1
